# GOBP_POSITIVE_REGULATION_OF_SMOOTHENED_SIGNALING_PATHWAY

Organism: Mus musculus
Source: MSigDB 2026.2.Mm, GO biological process

positive regulation of smoothened signaling pathway

Members (62):
Armc9, Arrb1, Arrb2, Boc, Ccdc66, Cdk1, Cdon, Chsy1, Cibar1, Ctnna1, Cyp27a1, Dhh, Dlg5, Dync2h1, Dyrk2, Evc, Fgf9, Foxa1, Foxa2, Gas1, Gas8, Gli1, Gorab, Gpc3, Grk2,
Hhat, Hsd11b2, Ift172, Ihh, Intu, Isl1, Kif3a, Kif7, Mapk1, Ndst1, Pdcl, Por, Prrx1, Prrx2, Rab34, Scube1, Scube2, Scube3, Setd7, Sfrp1, Shh, Shox2, Skor2, Smo, Smurf1,
Smurf2, Stk36, Tedc1, Tedc2, Tmem216, Ttc23, Tubd1, Txndc15, Uchl5, Ulk3, Ulk4, Wnt9a

Exact source: GO:0045880
